Gene set: CSNK2A1
Species: Homo sapiens
Database: Enrichr library KEA 2015
Set type: substrates of a kinase
Resource: http://amp.pharm.mssm.edu/Enrichr

Genes (286):
ABCA1 ABCC1 ABCF1 ACACA ACE AIP AKT1 AMPH ANP32A ANP32B APEX1 APOE AQP4 ARNT ARRB2 ASCL1 ASIC3 ATF1 ATXN3 BAD BCAM BCR BID BIK BIRC5
BMAL1 BRCA1 C1R CABP1 CALM2 CALM3 CANX CAPZA1 CARD9 CASP2 CASP9 CASQ2 CAV1 CAV2 CBX1 CBX5 CCNH CD163 CD5 CDC25B CDC25C CDC27 CDC34 CDC37 CDH1
CDK1 CDKN1B CEBPD CFTR CLIP1 CLTB COL17A1 CORO1C CREB1 CREM CSNK2A1 CSNK2B CTDP1 CTNNA1 CTNNB1 CUX1 DAXX DDIT3 DEK DMBT1 EEF1B2 EEF1D EGR1 EIF2B5 EIF2S2
EIF4EBP1 EIF5 ERCC3 ERH ESR1 EXOSC9 F11R F5 FAF1 FGA FKBP4 FMR1 FOSB FURIN GABRR1 GADD45GIP1 GAP43 GGA1 GMFB GMNN GPI GTF2A1 GTF2A1L GYS1 HCLS1
HDAC1 HDAC2 HDAC3 HES6 HHEX HIF1A HMGA1 HMGA2 HMGN1 HMOX2 HNRNPA1 HNRNPC HOXB6 HOXB7 HSF1 HSP90AA1 HSP90AB1 HSPH1 IFI16 IGF2R IGFBP1 IGFBP3 IKZF1 IL16 IP6K2
IRS1 ITCH JUN KIF1C KIR3DL1 KLF1 L1CAM LEF1 LGALS3 LIG1 M6PR MAPK9 MAPT MAX MAZ MCM2 MDC1 MDM2 MEF2A MEF2C MME MRE11 MS4A1 MUSK MYB
MYBL1 MYBL2 MYBPC3 MYC MYCN MYF5 MYH10 MYH2 MYH9 MYL12B NCAPH NCF1 NCOA2 NCOR2 NFATC1 NFKBIA NFKBIB NKX2-5 NOL3 NPHP1 NR1H3 OAZ2 OCLN ODC1 PACS1
PACSIN1 PAX3 PDCD5 PDCL PDIA6 PDX1 PEA15 PER2 PGR PIAS1 PIK3R1 PIN4 PIP4K2A PKD2 PLD1 PML POLR2F PPARG PPM1A PPP1R1B PPP1R2 PPP1R8 PRPF3 PSEN2 PSMA3
PTEN PTGES3 PTMA PTPN1 PTPRC RAD1 RAD51 RAD9A RANGAP1 RELA RGS19 RIGI RNF7 RNPS1 RPS5 RPS6KA4 RPS6KA5 RPS6KB1 RRAD RRN3 SAT1 SEPTIN2 SERPINF1 SHOX SIRT1
SLBP SLC18A2 SLC3A2 SLC4A1 SLC9A5 SLITRK1 SLK SMC3 SNAI1 SNCA SP1 SPI1 SPIB SPP1 SPTAN1 SPTBN1 SRF SRPK1 SSB SSRP1 STARD10 STARD3NL STAT1 STC2 STIP1
STMN1 STX1A SUB1 TARDBP TCF4 TCF7L2 TELO2 TEP1 TERF1 TFAP2A TFPI THRA TLE1 TNF TNFAIP1 TOP1 TOP2A TP53 TSPY1 TWIST1 TYMS UBA1 UBE2R2 USO1 VAMP4
VDR VHL VPS72 VTN WAS WASF2 WEE1 XK XRCC1 XRCC4 YY1
